Organism: Rattus norvegicus
Source: Rat Genome Database disease ontology annotations
Evidence codes: ISO sequence orthology

Genes annotated directly (2):
- Disp1 (dispatched RND transporter family member 1): ISO from ClinVar PMID:25741868
- Ptch1 (patched 1): ISO from CTD; ISO from OMIM; ISO from ClinVar PMID:11941477

Disease: holoprosencephaly 7
A holoprosencephaly that has material basis in heterozygous mutation in the PTCH1 gene on chromosome 9q22.
Identifier: DOID:0110876
Synonyms: HPE7
Parent terms: is a autosomal dominant disease; is a holoprosencephaly
